RBM43 (Homo sapiens): relations recorded in MSigDB transcription factor motif sets

RBM43 has its expression controlled by FOXO4; ZNF384.